Organism: Mus musculus
Source: MSigDB 2026.2.Mm, GO biological process

Members (10):
- Ghsr (growth hormone secretagogue receptor)
- Cdkn2a (cyclin dependent kinase inhibitor 2A)
- Nod2 (nucleotide-binding oligomerization domain containing 2)
- Plekho2 (pleckstrin homology domain containing O2)
- Sirt1 (sirtuin 1)
- Mef2c (myocyte enhancer factor 2C)
- Ccr5 (C-C motif chemokine receptor 5)
- Selenos (selenoprotein S)
- St6gal1 (beta galactoside alpha 2,6 sialyltransferase 1)
- Ccl5 (C-C motif chemokine ligand 5)

Gene set: GOBP_MACROPHAGE_APOPTOTIC_PROCESS
macrophage apoptotic process
Exact source: GO:0071888
